Regulatory T(Treg) cell_Brain_Human
Homo sapiens, Harmonizome dataset CellMarker Gene-Cell Type Associations

Regulatory T(Treg) cell cell from Brain tissue from Human (CL_0000815) (CellMarker)

Set type: cell type
Association: gene-cell type associations by data aggregation
Measurement: association by data aggregation

Genes (17):
CCR8, CD244, CD4, CTLA4, ENC1, FCGR2B, FOXP3, HAVCR2, IKZF2, IL2RA, LAG3, NKG7, PDCD1, STAT5B, TGFB1, TIGIT, UTS2
